GOBP_L_LEUCINE_METABOLIC_PROCESS
Mus musculus, MSigDB 2026.2.Mm, GO biological process

L-leucine metabolic process

Exact source: GO:0006551

Members (13):
Auh, Bcat1, Bcat2, Bckdha, Bckdhb, Bckdk, Dao, Dbt, Hmgcl, Hmgcll1, Ivd, Mccc1, Mccc2
